chromosome, subtelomeric region
Schizosaccharomyces pombe, Gene Ontology annotations

A region of the chromosome, adjacent to the telomere (on the centromeric side) that contains repetitive DNA and sometimes genes. This region is usually heterochromatin.

Identifier: GO:0099115
Synonyms: subtelomere
Parent terms: is a chromosome, telomeric region
Child terms with annotated genes: subtelomeric heterochromatin (26)
Aspect: cellular component
Evidence codes: EXP inferred from experiment; IDA direct assay; IEA electronic annotation

Genes annotated directly (17):
- pds5 (sister chromatid cohesion factor Pds5): is active in, IDA PMID:31278118
- sir2 (histone deacetylase, Sirtuin family, NAD-dependent Sir2): is active in, IDA PMID:17446861
- grc3 (polynucleotide kinase Grc3): is active in, IDA PMID:21385875
- rad21 (mitotic cohesin complex non-SMC subunit Rad21): is active in, IDA PMID:25847133
- hst4 (histone deacetylase, Sirtuin family, NAD-dependent Hst4): is active in, IDA PMID:17446861
- sgo2 (shugoshin Sgo2): is active in, IDA (existence overlaps mitotic G2 phase) PMID:19965387; IDA (existence overlaps mitotic G2 phase) PMID:26804021
- pku70 (Ku domain protein Pku70): is active in, IDA PMID:23084836
- hta2 (histone H2A beta): is active in, IDA PMID:20661445 | located in, IEA
- hst2 (histone deacetylase, Sirtuin family, NAD-dependent Hst2): is active in, IDA PMID:17446861
- nse4 (non-structural maintenance of chromosome element 4): is active in, IDA PMID:26446992
- man1 (LEM domain-containing protein Man1): is active in, IDA PMID:22156748; IDA PMID:25798942
- lem2 (LEM domain nuclear inner membrane protein Heh1/Lem2): is active in, IDA PMID:27451393
- brc1 (BRCT domain protein Brc1): is active in, IDA (existence overlaps mitotic S phase) PMID:20661445
- nts1 (protein Nts1): is active in, EXP (existence overlaps mitotic interphase) PMID:40520116
- hta1 (histone H2A alpha): is active in, IDA PMID:20661445 | located in, IEA
- clr1 (SHREC complex intermodule linker subunit Clr1): is active in, IDA PMID:17289569
- rdp1 (RNA-directed RNA polymerase (RDRC) Rdp1): is active in, IDA PMID:15615848

Further genes annotated to more specific terms (24):
- ago1 (argonaute)
- chp1 (heterochromatin (HP1) family chromodomain protein Chp1)
- chp2 (heterochromatin (HP1) family chromodomain protein Chp2)
- clr2 (SHREC complex subunit Clr2)
- clr3 (class 2 histone deacetylase Clr3)
- clr4 (histone lysine H3-K9 methyltransferase (Suv39) Clr4)
- cul4 (CLRC complex subunit, cullin 4)
- epe1 (Jmjc domain-containing protein Epe1)
- hht1 (histone H3 h3.1)
- hht2 (histone H3 h3.2)
- hht3 (histone H3 h3.3)
- hrk1 (haspin-like kinase Hrk1)
- lsd1 (histone demethylase SWIRM1)
- lsd2 (histone demethylase SWIRM2)
- mit1 (SHREC complex ATP-dependent chromatin remodeller Mit1)
- phf1 (PHD finger domain-containing protein Phf1)
- phf2 (Lsd1/2 complex PHD finger domain-containing protein Phf2)
- psc3 (mitotic cohesin complex non-SMC subunit Psc3)
- raf1 (CLRC ubiquitin ligase complex WD repeat subunit Raf1/Dos1)
- raf2 (CLRC ubiquitin ligase complex subunit Raf2)
- rik1 (CLRC ubiquitin ligase complex WD repeat protein Rik1)
- swi1 (replication fork protection complex subunit Swi1)
- swi6 (heterochromatin (HP1) family chromodomain protein Swi6)
- tas3 (RITS complex subunit 3)
